GO term: cellular response to peptidoglycan
Species: Drosophila melanogaster
Database: Gene Ontology annotations
Description: Any process that results in a change in state or activity of a cell (in terms of movement, secretion, enzyme production, gene expression, etc.) as a result of a peptidoglycan stimulus. Peptidoglycan is a bacterial cell wall macromolecule.
Identifier: GO:0071224
Parent terms: is a response to peptidoglycan; is a cellular response to molecule of bacterial origin; is a cellular response to nitrogen compound; is a cellular response to oxygen-containing compound
Aspect: biological process
Evidence codes: IGI genetic interaction; IMP mutant phenotype

Genes annotated directly (2):
- Vps16B (Vacuolar protein sorting 16B): involved in, IMP PMID:27496733
- Vps33B (Vacuolar protein sorting 33B): involved in, IGI with PGRP-LC PMID:27496733; IMP PMID:27496733
